Organism: Drosophila melanogaster
Source: FlyBase phenotype annotations (phenotypic class, or the anatomical structure affected)

Genes whose perturbation gives this phenotype (1):
- bnl (branchless): bnl<00857> (embryonic stage) PMID:8978613

Further genes annotated to more specific terms (4):
Sec5 unpg esg tkv

Phenotype: tracheal metamere 5
Segmental unit of the tracheal system that is mainly found in abdominal segment 3.
Identifier: FBbt:00005030
Synonyms: Tr5
Parent terms: is a dorsal ectoderm derivative; is a abdominal tracheal metamere
Child terms with annotated genes: embryonic/larval dorsal tracheal branch 5 (3); embryonic/larval ganglionic tracheal branch 5 (2)
